# crkl

Organism: Homo sapiens
Source: Harmonizome dataset GeneRIF Biological Term Annotations
Set type: biological term
Association: gene-biological term associations from literature-supported statements describing functions of genes
Measurement: association by literature curation

v-crk avian sarcoma virus CT10 oncogene homolog-like. This gene encodes a protein kinase containing SH2 and SH3 (src homology) domains which has been shown to activate the RAS and JUN kinase signaling pathways and transform fibroblasts in a RAS-dependent fashion. It is a substrate of the BCR-ABL tyrosine kinase, plays a role in fibroblast transformation by BCR-ABL, and may be oncogenic.[provided by RefSeq, Jan 2009] (NCBI Entrez Gene Database, 1399)

Genes (26):
ASAP1, NFKB1, HGF, GRB2, DOK1, ESR1, CRKL, NEWENTRY, DOCK2, CASP8, CR2, PIK3R1, KLRK1, CD34, MIR126, RAC1, CBL, SYK, CD200R1, SRC, DOK2, CRK, VAV1, MAPK1, STMN1,
BCR
